Organism: Gallus gallus
Source: Gene Ontology annotations
Aspect: biological process
Evidence codes: IBA biological aspect of ancestor; IEA electronic annotation

Genes annotated directly (3):
- CYP7A1 (cytochrome P450 family 7 subfamily A member 1): involved in, IEA
- FGFR4 (fibroblast growth factor receptor 4): involved in, IBA; IEA
- SIRT1 (sirtuin 1): involved in, IEA

Further genes annotated to more specific terms (4):
- STAR (steroidogenic acute regulatory protein)
- FGF19 (fibroblast growth factor 19)
- NR1D1 (nuclear receptor subfamily 1 group D member 1)
- PROX1 (prospero homeobox 1)

GO term: regulation of bile acid biosynthetic process
Any process that modulates the frequency, rate or extent of the chemical reactions and pathways resulting in the formation of bile acids.
Identifier: GO:0070857
Synonyms: regulation of bile acid anabolism; regulation of bile acid biosynthesis; regulation of bile acid formation; regulation of bile acid synthesis
Parent terms: is a regulation of ketone metabolic process; is a regulation of steroid biosynthetic process; is a regulation of small molecule metabolic process
Regulates: regulates bile acid biosynthetic process
Child terms with annotated genes: negative regulation of bile acid biosynthetic process (2); positive regulation of bile acid biosynthetic process (2)
